Disease: Sexual Arousal Disorder
Species: Homo sapiens
Database: DisGeNET, curated associations
UMLS: C0036902
Class: Mental or Behavioral Dysfunction

Associated genes (6):
- CYP2D6 (cytochrome P450 family 2 subfamily D member 6 (gene/pseudogene)): score 0.30; CTD; 2 papers
- CYP17A1 (cytochrome P450 family 17 subfamily A member 1): score 0.30; CTD; 1 papers
- GRIA1 (glutamate ionotropic receptor AMPA type subunit 1): score 0.30; CTD; 1 papers
- GRIA3 (glutamate ionotropic receptor AMPA type subunit 3): score 0.30; CTD; 1 papers
- GRIK2 (glutamate ionotropic receptor kainate type subunit 2): score 0.30; CTD; 1 papers
- PRL (prolactin): score 0.30; CTD; 2 papers
